Organism: Bos taurus
Source: Gene Ontology annotations
Aspect: biological process
Evidence codes: IBA biological aspect of ancestor; IEA electronic annotation; ISS sequence or structural similarity

Genes annotated directly (5):
- NAA60 (N-alpha-acetyltransferase 60, NatF catalytic subunit): involved in, ISS; IEA
- NAP1L4: involved in, IEA; IBA; ISS
- GRWD1 (glutamate rich WD repeat containing 1): involved in, ISS
- SPTY2D1 (SPT2 chromatin protein domain containing 1): involved in, IBA; IEA
- HMGB1 (high mobility group box 1): involved in, ISS

Genes annotated directly: involved in, IEA (59):
H1-0, A0ABI0NR31, A0ABI0NXE0, H2BC1, LOC132344503, DNAJC9, A0ABI0P2G5, SOX9, SET, LOC132344612, A0ABI0NR42, H1-5, SHPRH, G3MX35, TSPYL4, TSPYL1, LOC132344508, TSPYL5, RSF1, PADI4, A0ABI0P800, H1-3, LOC528006, SMARCA5, A0ABI0NTG9,
H1-1, A0ABI0P7D6, H1-2, HP1BP3, A0ABI0NTI4, POLE3, H1-9, H1-4, A0ABI0P6M6, LOC132344600, LOC132344488, NEFH, NAP1L5, LOC132344597, H1-8, LOC132344614, A0ABI0NQ70, TSPY, MACROH2A2, TSPYL2, A0ABI0P801, LOC132344584, LOC132344513, KAT6A, KAT6B,
H3-4, A0ABI0NQC8, LOC132344603, H1-6, H1-12, A0ABI0NT03, H1-10, LOC132344649, A0ABI0P245

Genes annotated directly: involved in, IBA (19):
- A0A3Q1M1Z1
- A0A3Q1MJQ1
- CHAF1A
- E1B7N2
- G3N081
- H4C12 (H4 clustered histone 12)
- H4C2 (H4 clustered histone 2)
- HIST1H4D (histone cluster 1, H4d)
- HIST2H3D (histone cluster 2, H3d)
- LOC100847716 (histone H4-like)
- LOC107131556 (histone H4-like)
- LOC115945178 (histone H4-like)
- LOC132344729 (histone H4-like)
- LOC132344755 (histone H4-like)
- LOC525863 (histone H4)
- LOC526226 (histone H4)
- P62803
- P68432
- P84227

Genes annotated directly: involved in, IEA; IBA (4):
A0A3Q1LQC2 G3X7M5 LOC112441545 NAP1L1

GO term: nucleosome assembly
The aggregation, arrangement and bonding together of a nucleosome, the beadlike structural units of eukaryotic chromatin composed of histones and DNA.
Identifier: GO:0006334
Synonyms: nucleosome modeling
Parent terms: is a nucleosome organization; is a protein-DNA complex assembly; part of chromatin organization
